Gene set: TG(14:0/22:4(7Z,10Z,13Z,16Z)/22:4(7Z,10Z,13Z,16Z))
Species: Homo sapiens
Database: Harmonizome dataset HMDB Metabolites of Enzymes
Link: http://www.hmdb.ca/metabolites/HMDB42712
Set type: metabolite
Association: protein-metabolite associations by manual literature curation
Measurement: association by literature curation

Genes (34):
LIPF, P4HB, LPL, CES1, MTTP, MGLL, DGAT2, CPT1B, PNLIPRP1, PNLIPRP2, DGAT1, APOA4, APOE, PNPLA3, APOA5, MOGAT2, CPT2, LIPA, LIPE, CEL, SLC27A1, LIPC, CD36, APOB, PNLIP,
PLB1, PNPLA4, LIPG, CETP, APOC3, CPT1A, APOA1, MOGAT1, MOGAT3
